Organism: Homo sapiens
Source: DisGeNET, all sources
Class: Neoplastic Process

Score below 0.1, mostly text-mined (6):
- BCL2 (BCL2 apoptosis regulator)
- CCND1 (cyclin D1)
- SELL (selectin L)
- CD5 (CD5 molecule)
- MME (membrane metalloendopeptidase)
- DLEU1 (deleted in lymphocytic leukemia 1)

Disease: Adult Diffuse Small Cleaved Cell Lymphoma
UMLS: C1622814
